Watson syndrome
Drosophila melanogaster, Alliance of Genome Resources disease annotations

A RASopathy characterized by pulmonic stenosis, cafe-au-lait macules, decreased intellectual ability, and short stature that has material basis in heterozygous mutation in the NF1 gene on chromosome 17q11.2.

Identifier: DOID:0070483
Synonyms: cafe-au-lait macules with pulmonary stenosis; cafe-au-lait spots with pulmonic stenosis; WTSN
Parent terms: is a autosomal dominant disease; is a RASopathy; is a pulmonary valve stenosis; is a Cafe-au-Lait Spots; is a Dwarfism
Evidence codes: IEA electronic annotation

Associated genes (1):
- Nf1 (Neurofibromin 1): implicated via orthology, IEA based on NF1 (Hsa)
